# Regulatory T(Treg) cell, Liver, Combined hepatocellular carcinoma and cholangiocarcinoma

Organism: Homo sapiens
Source: CellMarker 2.0
Tissue: Liver
Condition: Combined hepatocellular carcinoma and cholangiocarcinoma

Marker genes (1):
- FOXP3 (forkhead box P3): experiment (PMID 32508015)

Cell Ontology: CL:0000815
Papers: The distribution of immune cells within combined hepatocellular carcinoma and cholangiocarcinoma predicts clinical outcome. Clinical and translational medicine 2020 (PMID 32508015)
